hyperparathyroidism 1
Homo sapiens, GenCC gene-disease validity submissions

Identifier: MONDO:0007767

Genes (1):
- CDC73 (cell division cycle 73): strong (autosomal dominant, Labcorp Genetics (formerly Invitae)) PMID:12434154 PMID:15531515
